Organism: Homo sapiens
Source: Enrichr library PFOCR Pathways 2023
Set type: genes read from a pathway figure of a published paper
Resource: https://pfocr.wikipathways.org/

Genes (10):
APC, ATF2, BCL9, CA2, CDC42, JUN, LRP5, LRP6, NR1I4, RHO

Gene set: PMC7663720 F1
Study: PMC7663720
